Organism: Homo sapiens
Source: miEAA, miRTarBase mature

microRNAs (40):
- hsa-let-7a-5p
- hsa-let-7g-5p
- hsa-miR-1252-3p
- hsa-miR-125a-5p
- hsa-miR-153-5p
- hsa-miR-192-5p
- hsa-miR-193a-3p
- hsa-miR-193b-3p
- hsa-miR-19a-3p
- hsa-miR-19b-3p
- hsa-miR-21-5p
- hsa-miR-302a-3p
- hsa-miR-302b-3p
- hsa-miR-302c-3p
- hsa-miR-302d-3p
- hsa-miR-323a-3p
- hsa-miR-34a-5p
- hsa-miR-3646
- hsa-miR-423-3p
- hsa-miR-451a
- hsa-miR-452-5p
- hsa-miR-4539
- hsa-miR-4676-3p
- hsa-miR-4703-3p
- hsa-miR-4762-3p
- hsa-miR-509-3p
- hsa-miR-548ac
- hsa-miR-548ae-3p
- hsa-miR-548ah-3p
- hsa-miR-548aj-3p
- hsa-miR-548am-3p
- hsa-miR-548aq-3p
- hsa-miR-548bb-3p
- hsa-miR-548d-3p
- hsa-miR-548h-3p
- hsa-miR-548j-3p
- hsa-miR-548x-3p
- hsa-miR-548z
- hsa-miR-5585-3p
- hsa-miR-892c-3p

microRNA set: MAP3K1
